# epidermis development

Organism: Xenopus tropicalis
Source: Gene Ontology annotations
Aspect: biological process
Evidence codes: IBA biological aspect of ancestor; IEA electronic annotation; ISS sequence or structural similarity

The process whose specific outcome is the progression of the epidermis over time, from its formation to the mature structure. The epidermis is the outer epithelial layer of an animal, it may be a single layer that produces an extracellular material (e.g. the cuticle of arthropods) or a complex stratified squamous epithelium, as in the case of many vertebrate species.

Genes annotated directly (5):
- edar (ectodysplasin A receptor): acts upstream of or within, IEA
- spint1 (serine peptidase inhibitor, Kunitz type 1): involved in, IBA
- scel (sciellin): involved in, IBA
- marf1 (meiosis regulator and mRNA stability factor 1): involved in, IBA
- znf750 (zinc finger protein 750): acts upstream of or within, ISS | involved in, IBA

Further genes annotated to more specific terms (36):
- bpil.2 (bactericidal permeability increasing protein like gene 2)
- casp3.2 (caspase 3, gene 2)
- celsr2 (cadherin EGF LAG seven-pass G-type receptor 2)
- ercc2 (excision repair cross-complementation group 2)
- jag1 (jagged 1)
- kdf1 (keratinocyte differentiation factor 1)
- krt59 (keratin 59)
- krt61 (keratin 61)
- krt62 (keratin 62)
- krt6b (keratin 6B)
- krt7 (keratin 7)
- krt78 (keratin 78, gene 1)
- krt78.2 (keratin 78, gene 2)
- krt78.3 (keratin 78, gene 3)
- krt78.4 (keratin 78, gene 4)
- krt78.5 (keratin 78, gene 5)
- krt78.6 (keratin 78, gene 6)
- krt78.7 (keratin 78, gene 7)
- krt78.9 (keratin 78, gene 9)
- krt8.2 (keratin 8)
- krt80 (keratin 80, type II)
- LOC105945182 (transcription factor Ovo-like 2)
- LOC105946148 (keratin, type II cytoskeletal I)
- myo6 (myosin VI)
- ovol1 (ovo like zinc finger 1)
- ovol2 (ovo like zinc finger 2)
- ovol3 (ovo-like zinc finger 3)
- pdzd7 (PDZ domain containing 7)
- tgm1 (transglutaminase 1)
- tgm3l.2 (transglutaminase 3 like, gene 2)
- tgm3l.7 (transglutaminase 3 like, gene 7)
- tgm6 (transglutaminase 6)
- tmem132e (transmembrane protein 132E)
- trrap (transformation/transcription domain-associated protein)
- ush1c (USH1 protein network component harmonin)
- whrn (whirlin)

Identifier: GO:0008544
Parent terms: is a tissue development; is a animal gross anatomical part developmental process
Child terms with annotated genes: epidermal cell differentiation (36)
